Disease: X-linked Alport syndrome
Species: Homo sapiens
Database: Alliance of Genome Resources disease annotations
Description: An Alport syndrome that has material basis in mutation in the gene encoding the alpha-5 chain of basement membrane collagen type IV (COL4A5).
Identifier: DOID:0110034
Synonyms: ALPORT SYNDROME 1; ALPORT SYNDROME 1, X-LINKED RECESSIVE; ATS; ATS1; COL4A5-RELATED CONDITION; COL4A5-RELATED DISORDERS
Parent terms: is a X-linked dominant disease; is a Alport syndrome; is a Deafness
Evidence codes: IAGP association of genotype and phenotype; IEA electronic annotation

Associated genes (1):
- COL4A5 (collagen type IV alpha 5 chain): implicated, IAGP | implicated via orthology, IEA based on Col4a5 (Mmu)
